Gene list: evoked
Species: Homo sapiens
Database: Harmonizome dataset GeneRIF Biological Term Annotations
Set type: biological term
Association: gene-biological term associations from literature-supported statements describing functions of genes
Measurement: association by literature curation

Genes (73):
GNA11, NOS1, PTGS1, P2RX7, MAPK3, ITGA6, FPR1, SLC6A3, TRPM3, KCNH2, CTTN, MAPK1, P2RY2, CHRM2, NOS3, S100A6, GAST, AGT, TNF, MIRLET7F1, CCR3, P2RX1, INSR, ERLEC1, SKIL,
ADRA2C, TRPC6, HMOX1, TRPV4, MECP2, SMAD7, APC, IL6, CXCL10, MTOR, CDC42, CACNA1G, CHRFAM7A, KCNMB1, AGER, CYBB, KCNMA1, ATM, BDNF, SNCA, SCN10A, MYLK, AQP3, HTR3A, RHOA,
CXCL8, HIF1A, SELP, EGR1, REN, HSD17B1, MAOA, PRKAA1, COMT, NPTX1, RAC1, PPARD, CHRNA7, HTR1B, DIAPH1, ABCG2, VEGFA, CHRNB4, HOMER1, TGFBR1, APP, TP53, AKT1
